# regulation of BMP signaling pathway (GO:0030510)

Organism: Drosophila melanogaster
Source: FlyEnrichr library GO Biological Process GeneRIF
Set type: genes linked to the term through PubMed papers that mention both

Genes (12):
- Actbeta (Activin-beta)
- Dad (Daughters against dpp)
- dpp (decapentaplegic)
- Khc-73 (Kinesin heavy chain 73)
- Nlg4 (Neuroligin 4)
- Pngl (PNGase-like)
- Rab5 (Rab5)
- scrib (scribble)
- Snap24 (Synaptosomal-associated protein 24kDa)
- tkv (thickveins)
- Ubx (Ultrabithorax)
- wit (wishful thinking)
